Organism: Homo sapiens
Source: ChEA3, GTEx co-expression library
Content: the 300 genes whose expression follows the factor's most closely across GTEx samples

Co-expressed genes (300):
PSMD11, UBAC1, FHIP1A, PSMD3, CUL4A, MIOS, PCNT, IP6K3, MYO18A, TRIM63, MRPL14, PPTC7, OBSCN, CYB5R1, MYO18B, RYR1, USP38, YBX3, PLAA, C19orf47, KPNA1, SMTNL2, OPTN, EYA4, CMYA5,
EGLN1, PSMD7, TMEM11, AIMP2, KLHL41, NPLOC4, HECTD1, TRIM54, KCNJ11, TTN, TMEM233, CLTCL1, KLHL40, RAD23A, USP13, ADRM1, ECPAS, UTP11, CFAP61, CLIP1, TRDN, DCAF6, EXOC8, COX10, COPS3,
RAPSN, ENO3, NUDT19, MKNK2, PSME4, EPS15L1, POPDC3, NAA30, TOM1, RPUSD4, KLHL30, HSF2, PREP, TACC2, STAC3, JPH1, RAD23B, GOLGA4, FASTKD5, CKM, SPRTN, FHL3, DUSP13B, TRIM72, AFG3L2,
CLPX, UBR3, LINGO4, UCP3, BEST3, PRKAR2A, ABCF1, CHRNB1, SPTB, LINC01996, BCL2L13, MYPN, PROB1, JSRP1, KANSL2, CHMP1B, KPNA3, NAA50, PSMD12, ABLIM2, LBX1, MRLN, PSMC1, KEAP1, LRRC2,
UBE3A, FEM1A, DIAPH1, ASB12, WHAMM, OSBPL11, PYGM, FAF1, POLR3E, TBX1, PFKM, ART3, CAND2, ASB8, RAB12, SLC16A10, MRPS18A, CACNG1, KPNA6, NRAP, TNNI2, MRM3, EMC6, PTPN3, MYH14,
MYOZ1, MAFA, SUPV3L1, TMEM201, HJV, KPNA4, PHKA1, NRDC, CACNG6, KCMF1, BTBD1, PPP1R27, ITIH6, MYBPC2, E2F6, RNF123, NEDD4, LINC02541, UBE2G1, P2RY2, PGM1, FXR1, TIMM29, OSBPL6, PSMD8,
FYTTD1, USO1, ANKRD23, CSNK2A1, MYBPC1, HIF1AN, SIX4, SYPL2, MAPK12, TOX4, ALPK3, AMPD3, PSMD2, PPP3CC, ILRUN, DENND2C, RETREG1, KLHL38, PRKAG3, ASB2, CEP85, DYNC1LI1, CDNF, TNNC2, MACROD1,
ZW10, MYF6, KDM7A, METTL22, GTF2IRD1, KCNA7, L2HGDH, TNNT3, PLA2G15, TSR1, NEU3, SNORD116-12, COQ8A, ABRAXAS2, LRRC47, CCDC43, TNNT1, ASB5, PERM1, SLC29A2, PHKG1, RPP14, CLIP4, ADSL, UBFD1,
RRAGD, TADA2B, RNFT1-DT, PHTF2, GLRX, RPL3L, SLC22A5, PRECSIT, CHAF1B, TPM3, ADSS1, SLC49A4, COPS5, TBX15, TMOD4, WWP1, GPR157, SMG1, PSMC2, CUL5, MYL1, NOP16, PITX3, MYL11, ZRANB1,
TEAD4, ART1, OTUD4, ANKRD39, RORC, OGFOD1, PDCD2L, NEB, CAV3, EIF4G1, SLC19A2, AP4E1, STX17, LMOD3, FASTKD4, BRF2, HOXC10, PGPEP1L, NAA25, PTCD1, RAF1, NOP9, SLC8A3, TXLNB, ASB16,
GNPAT, VDAC1, TMEM38A, DDI2, MDH2, HCCS, ACTN2, MRPS30, POPDC1-AS1, TAF12-DT, ATG9A, DMAC2L, SAMM50, PRICKLE3, TFIP11, CACNB1, DNAJB6, PCBD2, IDI2, WAPL, LINC01563, IDE, RRP12, ZNF770, CNOT4,
FAM222B, DNAJC2, PACSIN3, STYXL2, TBC1D22B, SCHIP1, BIN1, LINC01372, RAI1-AS1, TMEM38B, DHX36, NT5C1A, TUBA4A, SCN4A, ZYG11B, PPP6C, MYOD1, UNC45B, ATP2A1, NAF1, NFE2L1, MYOM3, ENDOG, CHRND, ATG4D

Transcription factor: ZBTB43 (zinc finger and BTB domain containing 43)
